Organism: Rattus norvegicus
Source: miEAA, GO Annotations indirect mature

microRNAs (6):
rno-let-7a-5p, rno-miR-101a-3p, rno-miR-18a-5p, rno-miR-25-3p, rno-miR-31a-5p, rno-miR-9a-5p

microRNA set: chromatin remodeling (GO:0006338)
